Gene set: Joint laxity familial
Species: Homo sapiens
Database: Enrichr library Rare Diseases AutoRIF ARCHS4 Predictions
Set type: genes associated with a disease
Resource: https://amp.pharm.mssm.edu/geneshot/

Genes (200):
LAMA4, SDF4, PXDN, CTHRC1, LZTS2, MYO1C, HEG1, GPX8, BCAR1, ITGB1, CALU, RAB11FIP5, VCL, LOXL1, CDC42EP1, GPC1, TSPAN9, SEC61A1, PRRX1, ARHGEF17, ABL1, KIRREL1, EIF4G1, CTNNA1, SH3PXD2A,
LRP1, FKBP10, SSC5D, GANAB, C1R, PCDHGB5, LAMB1, ZNF469, NID2, RCN3, CDH11, FBLN2, ADAMTSL1, EPB41L2, SYDE1, MXRA5, TEAD1, LAMB2, ATP2B4, LMNA, ISLR, CSPG4, LOX, COL18A1, INPPL1,
ITGBL1, RHBDF1, PRRX2, CLIC4, ZC3H7B, CRTAP, NFATC4, COL5A2, MRC2, SEC24D, SHC1, GALNT2, MYH9, ITGB5, AFAP1, LTBP1, CCND1, SLC12A4, IGFBP6, ITGA11, COL16A1, PCOLCE, RRBP1, RECK, FRMD6,
COL4A2, LASP1, EMILIN1, TIMP2, COL6A3, SH3PXD2B, CALD1, KANK2, GNG12, FKBP9, GAS6, SCARF2, SERPINH1, CRIM1, SLC4A2, THBS1, COL1A2, SURF4, MAP4, NTN4, ADAM33, PLXNB2, NIBAN2, CCN2, COL3A1,
FBLN5, ADAMTS7, NID1, TMEM214, MMP2, NDST1, PDGFRB, PTK7, PDLIM7, LTBP2, TAGLN, PXDC1, ADAMTS12, P4HB, ECE1, SPARC, NFE2L1, FBN1, MYOF, LOXL2, CREB3L1, COPZ2, JCAD, CD248, SELENON,
CNOT12, RAI14, PLOD1, BGN, STC2, EVC, TAOK2, WDR1, ADAMTS2, OSMR, COL6A2, IGFBP4, SMTN, EXT2, COL12A1, P3H3, CHPF2, GREM1, COL1A1, SH3BP4, HDLBP, EFEMP2, TUBB6, TRIO, CKAP4,
CAVIN1, CCDC80, SNX33, DDR2, FERMT2, PARVA, ACTN4, CLMP, MYL9, TLN1, COL5A1, COL6A1, CD151, LAMC1, FLNA, EXT1, LMO7, CDC42BPB, CHPF, FN1, TRAM2, MXRA8, CYTH3, DAG1, NOMO1,
WNT5B, TPM2, MRGPRF, BMP1, POFUT2, EHD2, VASN, NCOR2, ANKRD52, MFGE8, MARVELD1, SLC39A7, MYLK, TPM4, ADGRA2, VEGFC, ADAM9, ACTN1, TWIST2, MMP14, THBS2, TGFB1I1, PAMR1, FSTL1, CALR
